# THAP4 (THAP domain containing 4)

Organism: Homo sapiens
Source: ChEA3 tissue library, pancreas
Content: genes co-expressed with the factor in samples of this tissue

Co-expressed genes (300):
ADRM1, MRPL4, AKT1S1, RBM42, MRPL38, SGTA, RPL8, PUF60, ADISSP, UBE2M, IRAK1, SCYL1, TOMM40, NSUN5, SNRPB, UBAC1, HSPBP1, SRM, TPRA1, UBTD1, ZMYND19, C19orf47, KLF16, POLD2, POLR2E,
ARMC6, IMP4, GTPBP6, SNAPC2, NELFE, MRPL12, RAD23A, RITA1, MAF1, KEAP1, SPINDOC, CLPP, PPAN, ABHD8, DDX49, EMD, RRP9, PPP1CA, RUVBL2, MLF2, CYC1, CTU2, FAM174C, THOP1, VARS1,
ALDOA, SART1, AC112497.1, EEFSEC, NFKBIL1, YDJC, DOHH, ISOC2, DDX54, TSPAN17, THAP11, ST6GALNAC4, MYBL2, KIF22, RALY, NAA10, MLST8, PRELID1, TUFM, SUV39H1, CCDC86, SCAMP3, ATAD3A, MRGBP, MRM1,
RCC1L, CDT1, SLX9, IFRD2, HDHD5, TFPT, SNTA1, FAM53A, PACSIN3, SSNA1, PRMT1, NOC2L, BRMS1, ACD, DBNDD2, ZBTB45, TEAD4, ELK1, PPP1R14B, RNH1, GPR137, EIF5A, H2AX, AAMP, MCM2,
ZFPL1, GDF1, DNAAF5, SIGMAR1, FARSA, HPS6, C11orf68, PLK1, ENTREP3, CSNK2B, CCDC124, LRP3, SF3B4, EIF6, MRPS2, TOP1MT, ECSIT, E2F4, CD320, PA2G4, TUBB4B, TSPAN4, LRWD1, POLDIP2, GRINA,
WDR18, FANCG, RRP7A, RRP1, MEPCE, MRPL28, RNF26, SNX8, CDC20, FASTKD4, TMEM201, MRPL2, KIFC1, PEX14, ACOT7, DNTTIP1, GTF2F1, TSEN34, ESS2, CFL1, IPO4, MON1A, PSMD3, TK1, PTBP1,
ERFE, UBQLN4P1, GRWD1, GGN, GNB2, SAC3D1, NOB1, ORAI1, ERAL1, PSMD8, RNF25, CCDC22, OTUB1, TPD52L2, MCM5, HGH1, BYSL, NAIF1, PRDM12, SLC25A10, LMNB2, ALYREF, CPSF4, TWF2, ARAF,
AHCY, E2F1, MEN1, MCM7, PMPCA, CAD, WDR5, WDR46, CTU1, TUBA1C, HDGF, HNRNPAB, ZNF777, TRIM28, CENPO, BAD, MYBBP1A, PDF, U2AF2, GPS1, SLC39A3, UCK2, EXOSC4, FDXR, KCTD5,
CDCA5, RPS2, ZNF408, SLC25A6, PLIN3, FOSL1, PES1, NOC4L, POC1A, MRPS12, RPUSD1, NR2C2AP, MCIDAS, TUBG1, ATP5MF-PTCD1, TEDC2, PEX10, PTGES2, SAE1, EPOP, NCAPH, HASPIN, RHOG, TSSK6, SMPD4,
PSRC1, TCOF1, SLC25A39, ARHGDIA, ESPL1, NTMT1, TBL3, FJX1, BOP1, PYCR3, SLC25A1, ZNF787, MVB12A, SLC25A22, BCL2L12, RRS1, FBXW9, ABC13-48559800H2.1, SYCE2, CHMP6, TROAP, HACL2, CDK2AP2, BSG, MTX1,
COPS6, GPKOW, KHSRP, DDA1, RP11-603B24.2, ATG4D, SARS2, GIT1, RAVER1, ALG3, SNX21, JMJD4, ZNF628, KIF2C, BCKDK, POLA2, ZNF574, SH3GL1, DPH2, MDH2, SNRPA, SH2D5, ENTR1, NELFB, DNPEP,
FOXM1, DUS3L, GEMIN4, PRCC, CDCA8, IDH3B, MCAT, TYSND1, TMEM120A, UBE2J2, NDUFV1, RAB1B, CCNF, NCLN, CCNE1, MAP2K2, TMEM161A, SHC1, BAK1, ZNF446, SYDE1, CA5BP1, ZNF581, ERCC2, MRPL37
